# Mitochondrial biogenesis

Organism: Homo sapiens
Source: miEAA, miRPathDB Reactome mature

microRNAs (13):
hsa-miR-181c-3p hsa-miR-200a-3p hsa-miR-22-3p hsa-miR-3146 hsa-miR-34b-3p hsa-miR-376a-5p hsa-miR-433-3p hsa-miR-4746-3p hsa-miR-5696 hsa-miR-653-5p hsa-miR-6757-5p hsa-miR-6826-5p hsa-miR-885-5p
